# Cytotoxic T cell, Intestine, Metastatic colorectal cancer

Organism: Homo sapiens
Source: CellMarker 2.0
Tissue: Intestine
Condition: Metastatic colorectal cancer

Marker genes (1):
- CD8A (CD8 subunit alpha): reported as CD8; experiment (PMID 32923167)

Cell Ontology: CL:0000910
Papers: Metastasis immune-based scores predict patient survival. Oncoimmunology 2020 (PMID 32923167)
